Organism: Canis lupus familiaris
Source: Gene Ontology annotations
Aspect: biological process
Evidence codes: IEA electronic annotation

Genes annotated directly (2):
- ADAMTS12 (ADAM metallopeptidase with thrombospondin type 1 motif 12): involved in, IEA
- ADAMTS7 (ADAM metallopeptidase with thrombospondin type 1 motif 7): involved in, IEA

Further genes annotated to more specific terms (65):
- ACCS (1-aminocyclopropane-1-carboxylate synthase homolog (inactive))
- ADAMTS20 (ADAM metallopeptidase with thrombospondin type 1 motif 20)
- ADAMTS4 (ADAM metallopeptidase with thrombospondin type 1 motif 4)
- ANGPT1 (angiopoietin 1)
- B3GALT6 (beta-1,3-galactosyltransferase 6)
- B3GAT1 (beta-1,3-glucuronyltransferase 1)
- B3GAT2 (beta-1,3-glucuronyltransferase 2)
- B3GAT3 (beta-1,3-glucuronyltransferase 3)
- B3GNT7 (UDP-GlcNAc:betaGal beta-1,3-N-acetylglucosaminyltransferase 7)
- B4GALT4 (beta-1,4-galactosyltransferase 4)
- B4GALT7 (beta-1,4-galactosyltransferase 7)
- CHPF (chondroitin polymerizing factor)
- CHPF2 (chondroitin polymerizing factor 2)
- CHST1 (carbohydrate sulfotransferase 1)
- CHST10 (carbohydrate sulfotransferase 10)
- CHST11 (carbohydrate sulfotransferase 11)
- CHST12 (carbohydrate sulfotransferase 12)
- CHST13 (carbohydrate sulfotransferase 13)
- CHST3 (carbohydrate sulfotransferase 3)
- CHST7 (carbohydrate sulfotransferase 7)
- CHST8 (carbohydrate sulfotransferase 8)
- CHST9 (carbohydrate sulfotransferase 9)
- CHSY1 (chondroitin sulfate synthase 1)
- CHSY3 (chondroitin sulfate synthase 3)
- CSGALNACT1 (chondroitin sulfate N-acetylgalactosaminyltransferase 1)
- CSGALNACT2 (chondroitin sulfate N-acetylgalactosaminyltransferase 2)
- DSE (dermatan sulfate epimerase)
- DSEL (dermatan sulfate epimerase like)
- EXT1 (exostosin glycosyltransferase 1)
- EXTL1 (exostosin like glycosyltransferase 1)
- EXTL3 (exostosin like glycosyltransferase 3)
- FAM20B (FAM20B glycosaminoglycan xylosylkinase)
- GALNS (galactosamine (N-acetyl)-6-sulfatase)
- GLB1 (galactosidase beta 1)
- GLCE (glucuronic acid epimerase)
- GNS (glucosamine (N-acetyl)-6-sulfatase)
- GPC1 (glypican 1)
- GUSB (glucuronidase beta)
- HEXA (hexosaminidase subunit alpha)
- HEXB (hexosaminidase subunit beta)
- HGSNAT (heparan-alpha-glucosaminide N-acetyltransferase)
- HPSE (heparanase)
- HS2ST1 (heparan sulfate 2-O-sulfotransferase 1)
- HS3ST1 (heparan sulfate-glucosamine 3-sulfotransferase 1)
- HS3ST2 (heparan sulfate-glucosamine 3-sulfotransferase 2)
- HS3ST3A1 (heparan sulfate-glucosamine 3-sulfotransferase 3A1)
- HS3ST5 (heparan sulfate-glucosamine 3-sulfotransferase 5)
- HS3ST6 (heparan sulfate-glucosamine 3-sulfotransferase 6)
- HS6ST1 (heparan sulfate 6-O-sulfotransferase 1)
- HYAL4 (hyaluronidase 4)
- IDUA (alpha-L-iduronidase)
- LOC489516 (heparan sulfate glucosamine 3-O-sulfotransferase 3B1)
- LOC489707 (carbohydrate sulfotransferase 6)
- NAGLU (N-acetyl-alpha-glucosaminidase)
- NDST1 (N-deacetylase and N-sulfotransferase 1)
- NDST2 (N-deacetylase and N-sulfotransferase 2)
- NDST3 (N-deacetylase and N-sulfotransferase 3)
- NDST4 (N-deacetylase and N-sulfotransferase 4)
- PXYLP1 (2-phosphoxylose phosphatase 1)
- SGSH (N-sulfoglucosamine sulfohydrolase)
- SLC35B2 (solute carrier family 35 member B2)
- SULF1 (sulfatase 1)
- SULF2 (sulfatase 2)
- XYLT1 (xylosyltransferase 1)
- XYLT2 (xylosyltransferase 2)

GO term: proteoglycan metabolic process
The chemical reactions and pathways involving proteoglycans, any glycoprotein in which the carbohydrate units are glycosaminoglycans.
Identifier: GO:0006029
Synonyms: proteoglycan metabolism
Parent terms: is a glycoprotein metabolic process
Child terms with annotated genes: proteoglycan biosynthetic process (45); proteoglycan catabolic process (16); heparan sulfate proteoglycan metabolic process (30); heparin proteoglycan metabolic process (9); keratan sulfate proteoglycan metabolic process (5); chondroitin sulfate proteoglycan metabolic process (24); dermatan sulfate proteoglycan metabolic process (7)
